Oreochromis aureus x Oreochromis niloticus: curated Gene Ontology annotations
Source: UniProt-GOA
Evidence codes: ISS sequence or structural similarity

cytoplasm (cellular component, GO:0005737)
- Hsp70 (Heat shock protein 70): located in, ISS (part of liver)

nucleus (cellular component, GO:0005634)
- Hsp70: located in, ISS (part of liver)
